# ADP-D-ribose modification-dependent protein binding

Organism: Mus musculus
Source: Gene Ontology annotations
Aspect: molecular function
Evidence codes: IDA direct assay; IEA electronic annotation; ISO sequence orthology; ISS sequence or structural similarity

Binding to a protein upon ADP-ribosylation of the target protein.

Genes annotated directly (3):
- Aplf (aprataxin and PNKP like factor): enables, ISS; IEA; ISO
- Macroh2a1 (macroH2A.1 histone): enables, IDA (part of regulation of oxidative phosphorylation; part of regulation of NAD metabolic process; occurs in nucleus; has input Parp1; directly negatively regulates NAD+ poly-ADP-ribosyltransferase activity) PMID:28991266; IDA (has input UniProtKB:P11103; part of negative regulation of protein ADP-ribosylation) PMID:28991266
- Xrcc1 (X-ray repair complementing 1): enables, IEA; ISO

Further genes annotated to more specific terms (4):
- Parp2 (poly (ADP-ribose) polymerase family, member 2)
- Cgas (cyclic GMP-AMP synthase)
- Htatsf1 (HIV TAT specific factor 1)
- Chd1l (chromodomain helicase DNA binding protein 1-like)

Identifier: GO:0160002
Parent terms: is a modification-dependent protein binding
Child terms with annotated genes: poly-ADP-D-ribose modification-dependent protein binding (4)
